Set: MAPK15 IDG kinase ARCHS4 coexpression
Species: Homo sapiens
Database: Enrichr library ARCHS4 IDG Coexp
Set type: genes whose expression correlates most with the named gene across public RNA-seq samples
Resource: http://amp.pharm.mssm.edu/archs4

Genes (299):
ABCA13, ADGB, ADH7, AGBL2, AGR2, AGR3, AK7, AK8, AKAP14, ALDH3A1, ALDH3B1, ALOX15, AMY1C, ANKMY1, ANKRD65, ANKRD66, APOBEC4, AQP3, AQP5, ARHGAP39, ARMC3, ATP2C2, B4GALNT3, BAIAP2, BAIAP3,
BBOF1, BEST4, BICDL2, BPIFA1, BPIFB1, C11orf16, C11orf97, C1orf87, C22orf15, C6orf118, C7orf57, CABCOCO1, CACNG6, CAPN9, CAPS, CAPSL, CATSPERD, CCDC146, CCDC17, CCDC170, CCDC180, CCDC187, CCDC190, CCDC33, CCDC39,
CCDC40, CCDC60, CCDC89, CD164L2, CDHR3, CDHR4, CDS1, CELSR1, CES1, CETN2, CFAP100, CFAP126, CFAP141, CFAP144, CFAP157, CFAP184, CFAP206, CFAP221, CFAP263, CFAP276, CFAP300, CFAP43, CFAP44, CFAP45, CFAP46,
CFAP52, CFAP53, CFAP57, CFAP61, CFAP65, CFAP70, CFAP73, CFAP77, CFAP90, CFAP91, CFAP95, CFAP99, CHST9, CIB1, CIBAR2, CIMAP1B, CIMAP3, CIMIP1, CIMIP2B, CLIC6, CLMN, CLXN, CNGA4, CR392000.1, CRACDL,
CROCC, CROCC2, CXCL17, CYB561, CYP2B7P, CYP2F1, CYP4B1, DCDC2B, DENND6B, DHRS9, DLEC1, DNAAF1, DNAAF11, DNAAF19, DNAAF3, DNAAF8, DNAH1, DNAH10, DNAH11, DNAH12, DNAH2, DNAH3, DNAH5, DNAH6, DNAH7,
DNAH9, DNAI1, DNAI2, DNAI3, DNAI4, DNAI7, DNAJA4, DNAJB13, DNALI1, DRC1, DRC10, DRC11, DRC2, DRC3, DRC7, DRC9, DTHD1, DUOX1, DYDC2, DYNLRB2, DYNLT4, DZIP1L, ECRG4, ECT2L, EFHB,
EFHC1, ELF3, ENKUR, EPHX1, ERICH3, ERN2, FAM174A, FAM187A, FAM216B, FAM81B, FANK1, FHAD1, FOXJ1, FRMPD2, FRMPD2B, GAS2L2, GPR162, GSTA2, HOATZ, HS3ST6, HYDIN, IFT140, IFT172, IFT27, IL5RA,
IQCE, KATNIP, KIF19, LDLRAD1, LIAT1, LOC102723475, LRP11, LRRC10B, LRRC18, LRRC23, LRRC43, LRRC46, LRRC56, LRRC71, MAP3K19, MARCHF10, MORN5, MROH9, MS4A8, MSMB, MUC15, MUC20, MUC4, MUC5AC, NEK10,
NEK11, NHLRC4, NHSL3, NME5, NSUN7, NWD1, ODAD1, ODAD2, ODAD3, ODAD4, OMG, PACRG, PIERCE1, PLEKHG7, PLEKHS1, PLXNB1, PPP1R16A, PRDX5, PRR15, PRR29, PSCA, PTPRU, RAB36, RABL2A, RABL2B,
RIBC1, ROPN1L, RP1, RP11-467J12.4, RP11-569D9.5, RRAD, RSPH1, RSPH10B, RSPH10B2, RSPH4A, RSPH9, SACK1E, SAXO2, SAXO4, SCGB1A1, SCGB3A1, SCNN1A, SERPINB11, SERPINB3, SLC22A4, SLC25A29, SLC44A4, SLFN13, SLPI, SNTN,
SPA17, SPAG17, SPAG6, SPAG8, SPATA18, SPATS1, SPEF1, SPEF2, SPMIP6, SRD5A2, ST6GALNAC2, STOML3, TEKT1, TEKT2, TEKT4, TEX26, TFF3, TIPE1, TJP3, TMC4, TMEM125, TMEM190, TMEM231, TOGARAM2, TP73,
TPPP3, TRPV4, TSNAXIP1, TSPAN1, TSPAN19, TTC12, TTC21A, TTC29, TTLL10, TTLL9, TUBA4B, TUBB4B, UBXN10, VSTM2L, VWA3A, VWA3B, WDR38, WFDC2, WFDC6, WNT9A, ZBBX, ZDHHC1, ZMYND10, ZNF474
